Relations of Homo sapiens NPC2 in curated interaction databases, through Pathway Commons

NPC2 interacts with ADAMTS1 (BioGRID) [PMID 33961781]; ANPEP (BioGRID) [PMID 34709727]; BARD1 (BioGRID) [PMID 22990118]; BCAR1 (BioGRID) [PMID 33001583]; BRCA1 (BioGRID) [PMID 22990118]; C6 (BioGRID) [PMID 33961781]; CA6 (BioGRID) [PMID 33961781]; CD160 (BioGRID) [PMID 33961781]; CDC37 (HPRD) [PMID 14743216]; CFB (IntAct/BioGRID) [PMID 28514442, 33961781]; DEFA1 (IntAct/BioGRID) [PMID 28514442, 33961781]; DEFA1B (IntAct/BioGRID) [PMID 28514442, 33961781]; DHDDS (BIND/BioGRID/HPRD) [PMID 15110773]; DSP (BioGRID) [PMID 35831314]; ECT2 (BioGRID) [PMID 22990118]; EPHA7 (BioGRID) [PMID 33961781]; ERRFI1 (BioGRID) [PMID 20351267]; HK3 (IntAct/BioGRID) [PMID 28514442, 33961781]; HSP90AA1 (HPRD) [PMID 14743216]; HSP90AB1 (HPRD) [PMID 14743216]; IGF2R (BioGRID) [PMID 33961781]; IKBKE (HPRD) [PMID 14560022]; IL12RB1 (BioGRID) [PMID 33961781]; IRGQ (IntAct/BioGRID) [PMID 28514442, 33961781]; LDB3 (IntAct/BioGRID) [PMID 26186194, 28514442, 33961781].
NPC2 interacts with LIG4 (BioGRID) [PMID 22990118]; LLCFC1 (BioGRID) [PMID 33961781]; LRP1 (IntAct/BioGRID) [PMID 28514442]; MSMB (BioGRID) [PMID 33961781]; NANS (BioGRID) [PMID 33961781]; NDUFV2 (BioGRID) [PMID 22939629]; NEDD4L (BioGRID) [PMID 19664597]; NEGR1 (IntAct) [PMID 27940359]; NHERF2 (BioGRID) [PMID 22939629]; NME2 (IntAct/BioGRID) [PMID 28514442, 33961781]; NME2P1 (IntAct/BioGRID) [PMID 28514442, 33961781]; NPC1 (IntAct) [PMID 19563754, 20674861, 27238017, 27551080]; NUDT19 (BioGRID) [PMID 22939629]; PAXIP1 (BioGRID) [PMID 22990118]; PIEZO1 (BioGRID) [PMID 33961781]; PPA1 (BioGRID) [PMID 35831314]; PRDX1 (BioGRID) [PMID 35831314]; PSG1 (IntAct/BioGRID) [PMID 28514442]; PTDSS1 (BioGRID) [PMID 33961781]; RNF144A (BioGRID) [PMID 33961781]; RRAGA (IntAct/BioGRID) [PMID 26186194, 28514442, 33961781]; TANK (HPRD) [PMID 14743216]; TBK1 (HPRD) [PMID 14560022, 14743216]; TBKBP1 (HPRD) [PMID 14743216]; TGOLN2 (BioGRID) [PMID 35696571].
NPC2 interacts with TICAM1 (HPRD) [PMID 15611223]; TMEM192 (BioGRID) [PMID 33545068]; TMPRSS11B (IntAct/BioGRID) [PMID 28514442, 34709727]; TRAF2 (HPRD) [PMID 14743216]; TRIM14 (BioGRID) [PMID 29053956]; TRIM24 (IntAct/BioGRID) [PMID 24981860]; TRIM67 (BioGRID) [PMID 36215168]; TSR2 (BioGRID) [PMID 35271311]; TTR (IntAct/BioGRID) [PMID 28514442, 33961781]; USP4 (BioGRID) [PMID 23022198]; YES1 (BioGRID) [PMID 33961781].